Organism: Arabidopsis thaliana
Source: Gene Ontology annotations
Aspect: biological process
Evidence codes: IBA biological aspect of ancestor

Genes annotated directly (1):
- AT1G01760 (denosine deaminases acting on tRNA): involved in, IBA

Further genes annotated to more specific terms (2):
- emb2191 (Cytidine/deoxycytidylate deaminase family protein)
- TADA (tRNA arginine adenosine deaminase)

GO term: adenosine to inosine editing
The conversion of an adenosine residue to inosine in an RNA molecule by deamination.
Identifier: GO:0006382
Parent terms: is a base conversion or substitution editing
Child terms with annotated genes: tRNA wobble adenosine to inosine editing (2)
